Transcription factor: KLF3 (KLF transcription factor 3)
Species: Homo sapiens
Database: TransmiR v3, literature

Repressed microRNAs (4):
- hsa-mir-182: feedback loop; PMID 26314219
- hsa-mir-23a: feedback loop; PMID 23918807
- hsa-mir-24-2: feedback loop; PMID 23918807
- hsa-mir-27a: feedback loop; PMID 23918807
